nuclear pore complex assembly
Homo sapiens, Harmonizome dataset GO Biological Process Annotations 2015

The aggregation, arrangement and bonding together of a set of components to form a nuclear pore complex. (Gene Ontology, GO_0051292)

Link: http://amigo.geneontology.org/amigo/term/GO:0051292
Set type: biological process

Genes (9):
NUP205, NUP107, AHCTF1, NUP98, TPR, NUP93, NDC1, TMEM33, NUP153
